# telomere length: decreased

Organism: Saccharomyces cerevisiae S288C
Source: Saccharomyces Genome Database phenotype annotations

The average length of telomeres.

Genes whose perturbation gives this phenotype (244):
- RPN12: reduction of function, systematic mutation set PMID:19386622
- SIR4: null, classical genetics, modest decrease in telomere length PMID:9755194; overexpression, classical genetics PMID:9755194; null, systematic mutation set PMID:16552446; 3 more
- CAX4: null, systematic mutation set PMID:15161972
- BUD16: null, systematic mutation set PMID:15161972
- GUP1: null, systematic mutation set PMID:15161972
- SBA1: null, classical genetics, shortened telomeres; phenotype becomes more severe during serial passaging with no further telomere  PMID:17389357
- VPS20: null, classical genetics PMID:27834202
- NAM9: reduction of function, systematic mutation set PMID:19386622
- CTK1: null, systematic mutation set PMID:15161972
- AGP2 (Agp2p): null, systematic mutation set PMID:15161972; null, systematic mutation set PMID:18411302
- RSC2: null, systematic mutation set PMID:15161972
- MET7: null, systematic mutation set PMID:15161972; null, systematic mutation set PMID:16552446; null, classical genetics PMID:31647103
- MRX11: null, systematic mutation set PMID:15161972
- PXR1: null, classical genetics PMID:12107183; overexpression, classical genetics PMID:14977919
- APE3: null, systematic mutation set PMID:15161972
- RNR1: null, systematic mutation set PMID:16552446; reduction of function, classical genetics, reduced GTP pools PMID:23335335
- SAP30: null, systematic mutation set PMID:15161972
- SUM1: null, systematic mutation set PMID:15161972; null, systematic mutation set PMID:16552446
- BRO1: null, systematic mutation set PMID:15161972
- NDC80: reduction of function, systematic mutation set PMID:19386622
- TPD3 (protein phosphatase 2A structural subunit TPD3): null, systematic mutation set PMID:18411302
- NMD2: null, systematic mutation set PMID:15161972; null, systematic mutation set PMID:16552446
- VPS54: null, systematic mutation set PMID:16552446
- RPN7: reduction of function, systematic mutation set PMID:19386622
- PHO80: null, systematic mutation set PMID:15161972
- ARP3: reduction of function, systematic mutation set PMID:19386622
- PRE5 (proteasome core particle subunit alpha 6): reduction of function, systematic mutation set PMID:19386622
- REA1: reduction of function, systematic mutation set PMID:19386622
- MTC7: null, systematic mutation set PMID:15161972
- SLD7: conditional, classical genetics, elevated temperature (37°C) PMID:21552543
- VAM7: null, systematic mutation set PMID:15161972
- STP22: null, systematic mutation set PMID:15161972; null, systematic mutation set PMID:16552446
- TUB2: reduction of function, systematic mutation set PMID:19386622
- NOC4 (ribosome biosynthesis protein NOC4): reduction of function, systematic mutation set PMID:19386622
- YDL118W: null, systematic mutation set PMID:15161972
- VPS34: null, systematic mutation set PMID:15161972; null, systematic mutation set PMID:16552446; null, systematic mutation set PMID:18411302
- ELO3: null, systematic mutation set PMID:15161972; null, classical genetics PMID:18694931
- BEM4: null, systematic mutation set PMID:15161972
- XRN1: null, systematic mutation set PMID:15161972; null, systematic mutation set PMID:16552446
- SIN3: null, systematic mutation set PMID:15161972; null, classical genetics PMID:33370275
- PRP38 (U4/U6-U5 snRNP complex subunit PRP38): reduction of function, systematic mutation set PMID:19386622
- ADE12: null, systematic mutation set PMID:15161972
- VPS27: null, classical genetics PMID:27834202
- CDC73: null, systematic mutation set PMID:15161972; null, systematic mutation set PMID:16552446; null, systematic mutation set PMID:18411302
- PMR1: null, classical genetics, telomere shortening is due to increased nuclear Mn2+, which inhibits telomerase PMID:25713143
- YKU70: null, systematic mutation set PMID:15161972; null, systematic mutation set PMID:16552446; null, systematic mutation set PMID:18411302; 3 more
- BRE1: null, systematic mutation set PMID:16552446
- MOT3: null, systematic mutation set PMID:15161972; null, systematic mutation set PMID:16552446
- PRP43: reduction of function, systematic mutation set PMID:19386622
- KAE1: reduction of function, classical genetics, short telomeres relative to wt PMID:18951093; reduction of function, classical genetics, short telomeres relative to wt PMID:19172740; null, classical genetics PMID:19369944; 3 more
- ARC35: reduction of function, systematic mutation set PMID:19386622
- MOT2: null, systematic mutation set PMID:16552446
- CST6: null, systematic mutation set PMID:15161972
- SNC2: null, systematic mutation set PMID:16552446
- HDA2 (Hda2p): null, systematic mutation set PMID:15161972; null, systematic mutation set PMID:18411302
- ORC5: reduction of function, systematic mutation set PMID:19386622
- RNA14: reduction of function, systematic mutation set PMID:19386622
- MRX14: null, systematic mutation set PMID:15161972
- GTR1: null, systematic mutation set PMID:15161972
- PDX3: null, systematic mutation set PMID:15161972
- HST1: null, systematic mutation set PMID:15161972
- YPP1: reduction of function, systematic mutation set PMID:19386622
- SRB5: null, systematic mutation set PMID:15161972; null, systematic mutation set PMID:16552446
- PRP22: reduction of function, systematic mutation set PMID:19386622
- SAH1: reduction of function, systematic mutation set PMID:19386622
- ESA1: reduction of function, classical genetics PMID:21249184
- MRC1: null, systematic mutation set PMID:16552446
- MRPL44: null, systematic mutation set PMID:15161972; null, systematic mutation set PMID:16552446
- VPS36: null, systematic mutation set PMID:15161972
- GTR2: null, systematic mutation set PMID:16552446
- HHF1: reduction of function, classical genetics, Hhf1p-K12R is expressed from a plasmid in an hhf1 hhf2 double null background PMID:21249184
- RVB2: unspecified, classical genetics, slight, but stable telomere shortening; similar results obtained with rvb2-3, rvb2-24, rvb2-26, rvb2 PMID:22100294
- MEC1: reduction of function, classical genetics PMID:23335335
- APC4: reduction of function, systematic mutation set PMID:19386622
- EAP1 (Eap1p): null, systematic mutation set PMID:15161972
- YDR396W: reduction of function, systematic mutation set PMID:19386622
- TEL1: conditional, classical genetics, permissive temperature (23°C), extensive subculturing required to see the reduction in telomere length PMID:3513174; conditional, classical genetics, elevated temperature (37°C) PMID:16228207; null, systematic mutation set PMID:15161972; 6 more
- ARP2: reduction of function, systematic mutation set PMID:19386622
- KRS1: reduction of function, systematic mutation set PMID:19386622
- RPL13B: null, systematic mutation set PMID:15161972; null, systematic mutation set PMID:16552446; null, systematic mutation set PMID:18411302
- MTE1: null, systematic mutation set PMID:15161972
- ILV5: reduction of function, systematic mutation set PMID:19386622
- GCV3: null, systematic mutation set PMID:15161972
- SIR3: null, classical genetics, long telomere-specific set-length of TEL03L is shortened in the null mutant such that the set-length PMID:41505095
- SWA2: null, systematic mutation set PMID:16552446
- POP1: conditional, classical genetics, defined complete (YC) -ura | permissive (24°C) PMID:32358529
- SRB2: null, systematic mutation set PMID:15161972; null, systematic mutation set PMID:16552446; null, systematic mutation set PMID:18411302
- YMR031W-A: null, systematic mutation set PMID:15161972
- CDC34: reduction of function, systematic mutation set PMID:19386622
- POC4: null, systematic mutation set PMID:15161972
- XDJ1 (Xdj1p): null, systematic mutation set PMID:15161972
- RPL34B: null, systematic mutation set PMID:16552446
- SIT4: null, systematic mutation set PMID:15161972
- RTC1: null, systematic mutation set PMID:15161972
- BUR2: null, classical genetics, short telomeres from freshly sporulated isolates compared an isogenic wt isolate; isolate from the d PMID:34781413
- POP7: reduction of function, systematic mutation set PMID:19386622
- RPN6: reduction of function, systematic mutation set PMID:19386622
- DAD2 (Dad2p): reduction of function, systematic mutation set PMID:19386622
- SDD1: null, systematic mutation set PMID:15161972
- MRPL38: null, systematic mutation set PMID:15161972
- ALA1: reduction of function, systematic mutation set PMID:19386622
- SPT21: null, systematic mutation set PMID:15161972; null, systematic mutation set PMID:16552446
- HRT1: reduction of function, systematic mutation set PMID:19386622
- PAF1: null, systematic mutation set PMID:16552446; null, systematic mutation set PMID:18411302
- GPB2 (Gpb2p): null, systematic mutation set PMID:15161972
- CTF8 (Ctf8p): null, systematic mutation set PMID:16552446
- RFM1: null, systematic mutation set PMID:15161972; null, systematic mutation set PMID:16552446
- LST7: null, systematic mutation set PMID:15161972
- ROX3: null, systematic mutation set PMID:18411302
- SMI1: null, systematic mutation set PMID:15161972; null, systematic mutation set PMID:18411302
- PTC1: null, systematic mutation set PMID:15161972
- PRS5: null, systematic mutation set PMID:16552446
- RPB7: reduction of function, systematic mutation set PMID:19386622
- YRA1: overexpression, classical genetics PMID:29954833
- NAM7: null, systematic mutation set PMID:15161972; null, systematic mutation set PMID:16552446; null, classical genetics PMID:33370275
- TSR1: reduction of function, systematic mutation set PMID:19386622
- RAT1: conditional, classical genetics, semi-permissive temperature (30°C), telomeres about 125 bp shorter PMID:19026778
- LRP1: null, systematic mutation set PMID:15161972
- MFT1: null, systematic mutation set PMID:15161972
- RPB4: null, systematic mutation set PMID:15161972; null, systematic mutation set PMID:16552446
- RAP1: conditional, classical genetics, semipermissive temperature (32°C), telomeres ~200 bp shorter after 40 generations PMID:2225074
- PHO85: null, systematic mutation set PMID:15161972; null, systematic mutation set PMID:18411302
- SPS100: null, systematic mutation set PMID:15161972
- SNF7: null, systematic mutation set PMID:15161972; null, classical genetics PMID:27834202
- SLA2: null, systematic mutation set PMID:16552446
- SGV1: conditional, classical genetics, permissive temperature (25°C), short telomeres at the permissive temperature, that are further reduced at 30 deg C PMID:34781413
- MRT4 (ribosome assembly factor MRT4): null, systematic mutation set PMID:15161972
- EBS1: null, classical genetics PMID:10688642; null, systematic mutation set PMID:16552446
- NET1: reduction of function, systematic mutation set PMID:19386622
- ERJ5: null, systematic mutation set PMID:15161972
- VPS15: null, systematic mutation set PMID:15161972; null, systematic mutation set PMID:16552446
- ATG11: null, systematic mutation set PMID:15161972
- ARG2: null, systematic mutation set PMID:15161972
- PEP3: null, systematic mutation set PMID:15161972
- MTR3: reduction of function, systematic mutation set PMID:19386622
- PSF3: reduction of function, systematic mutation set PMID:19386622
- GAL11: null, systematic mutation set PMID:16552446
- CDC48 (AAA family ATPase CDC48): conditional, classical genetics, permissive temperature (25°C), telomeres are about 40 bp shorter than in wild type PMID:26365526
- ADO1: null, systematic mutation set PMID:15161972
- SIR1: null, classical genetics, long telomere-specific set-length of TEL03L is shortend by ~100 bp but not overall telomere set-leng PMID:41505095
- MTR10: null, systematic mutation set PMID:18411302; null, classical genetics PMID:19369944
- SND3: null, systematic mutation set PMID:16552446
- OPI1: null, systematic mutation set PMID:15161972
- TEL2: conditional, classical genetics, permissive temperature (23°C), extensive subculturing required to see the reduction in telomere length PMID:3513174; conditional, classical genetics, semi-permissive temperature (32°C) PMID:21552543
- RFA2 (Rfa2p): reduction of function, classical genetics PMID:14702040
- PGD1: null, systematic mutation set PMID:16552446; null, classical genetics PMID:19001125
- YSP3: null, systematic mutation set PMID:15161972
- BRE2: null, systematic mutation set PMID:15161972
- FCP1: reduction of function, systematic mutation set PMID:19386622
- MRE11: null, classical genetics PMID:16143598; reduction of function, classical genetics, Reduction in telomere length is not as severe as the mre11-null. PMID:16143598; reduction of function, classical genetics, Telomere length is only slightly reduced from wild-type. PMID:16143598; 4 more
- RTF1: null, systematic mutation set PMID:15161972; null, systematic mutation set PMID:16552446
- SEN54: reduction of function, systematic mutation set PMID:19386622
- BUD32: reduction of function, classical genetics, short telomeres relative to wt PMID:18951093; reduction of function, classical genetics, very short telomeres relative to wt PMID:18951093; null, classical genetics, short telomeres relative to wt PMID:19021767; 1 more
- XRS2: null, systematic mutation set PMID:15161972; null, systematic mutation set PMID:16552446
- CCW14: null, systematic mutation set PMID:15161972
- PRO1: null, systematic mutation set PMID:16552446
- VPS28: null, systematic mutation set PMID:15161972; null, systematic mutation set PMID:16552446
- DOA4: null, systematic mutation set PMID:16552446; null, classical genetics PMID:27834202
- SET2: null, classical genetics PMID:33370275
- THP2 (Thp2p): null, systematic mutation set PMID:15161972
- VPS9: null, systematic mutation set PMID:15161972
- PRE2: reduction of function, systematic mutation set PMID:19386622
- PRS3: null, systematic mutation set PMID:15161972; null, systematic mutation set PMID:16552446
- RPL12B: null, systematic mutation set PMID:15161972
- ARF1: null, systematic mutation set PMID:16552446; null, systematic mutation set PMID:18411302
- LDB19: null, systematic mutation set PMID:15161972
- CTR9: null, systematic mutation set PMID:18411302
- SAC1: null, classical genetics, X and Y' telomeres are decreased in length relative to wt cells PMID:37303233
- TRS23: reduction of function, systematic mutation set PMID:19386622
- TTI2 (Tti2p): conditional, classical genetics, semi-permissive temperature (32°C) PMID:21552543
- ISA1: null, systematic mutation set PMID:15161972
- ERG2: null, systematic mutation set PMID:16552446
- DUN1: null, systematic mutation set PMID:16552446; null, classical genetics PMID:23335335
- PRP4: reduction of function, systematic mutation set PMID:19386622
- ASA1: conditional, classical genetics, semi-permissive temperature (32°C) PMID:21552543
- SOH1: null, systematic mutation set PMID:15161972
- RPP1A: null, systematic mutation set PMID:15161972
- RPL1B: null, systematic mutation set PMID:15161972
- RGR1: reduction of function, systematic mutation set PMID:19386622
- ARV1: null, systematic mutation set PMID:15161972; null, systematic mutation set PMID:18411302
- RPB9: null, systematic mutation set PMID:15161972
- DCC1: null, systematic mutation set PMID:15161972; null, systematic mutation set PMID:16552446
- CTF18: null, classical genetics PMID:19001125
- PCP1 (rhomboid protease PCP1): null, systematic mutation set PMID:15161972
- SET1: null, classical genetics, short telomeres PMID:36416860
- RTT105: null, classical genetics, Telomere length relative to WT (bp): -106 ± 14 PMID:33724421
- EST2: unspecified, classical genetics PMID:8978029; overexpression, classical genetics PMID:15813705; null, systematic mutation set PMID:15161972; 2 more
- HSC82: null, systematic mutation set PMID:15161972
- PKP1: null, systematic mutation set PMID:15161972
- HCR1: null, systematic mutation set PMID:16552446
- TLC1: null, classical genetics PMID:8978029; overexpression, classical genetics PMID:9755194; null, classical genetics PMID:8824190; 6 more
- ARC15: reduction of function, systematic mutation set PMID:19386622
- VPS3: null, systematic mutation set PMID:15161972
- MMM1 (ERMES complex subunit MMM1): null, systematic mutation set PMID:15161972
- RPT5: reduction of function, systematic mutation set PMID:19386622
- FAL1: reduction of function, systematic mutation set PMID:19386622
- RNA15: reduction of function, systematic mutation set PMID:19386622
- RPN5: reduction of function, systematic mutation set PMID:19386622
- CYC8 (transcription regulator CYC8): null, systematic mutation set PMID:16552446
- SIW14: null, systematic mutation set PMID:16552446
- SNF8: null, systematic mutation set PMID:15161972; null, systematic mutation set PMID:16552446; null, classical genetics PMID:27834202
- HUR1: null, systematic mutation set PMID:15161972; null, systematic mutation set PMID:18411302
- TRK1: null, systematic mutation set PMID:15161972
- YTA7: null, systematic mutation set PMID:15161972
- RFA1: null, classical genetics PMID:33724421
- FYV4: null, systematic mutation set PMID:16552446
- CDC13: unspecified, classical genetics PMID:8978029; reduction of function, classical genetics PMID:8824190; unspecified, classical genetics PMID:11046137; 2 more
- URE2: null, systematic mutation set PMID:15161972
- VPS25: null, systematic mutation set PMID:15161972
- YPL205C: null, systematic mutation set PMID:15161972
- SHP1: null, systematic mutation set PMID:16552446
- PRP31: reduction of function, systematic mutation set PMID:19386622
- VPS75: null, systematic mutation set PMID:15161972
- DID4: null, classical genetics PMID:27834202
- LEO1: null, systematic mutation set PMID:16552446; null, systematic mutation set PMID:18411302
- KRE28: null, systematic mutation set PMID:16552446
- TTI1: conditional, classical genetics, semi-permissive temperature (32°C) PMID:21552543
- TBF1: reduction of function, systematic mutation set PMID:19386622
- SSE1: null, systematic mutation set PMID:15161972
- VAM6 (Vam6p): null, systematic mutation set PMID:15161972
- DEF1: null, classical genetics PMID:15863512
- RPT3: reduction of function, systematic mutation set PMID:19386622
- RAD50: null, systematic mutation set PMID:15161972; null, systematic mutation set PMID:16552446; null, classical genetics PMID:33370275; 1 more
- SIR2: null, classical genetics, long telomere-specific set-length of TEL03L is shortened in the null mutant such that the set-length PMID:41505095
- SEM1: null, systematic mutation set PMID:16552446
- WHI2: null, systematic mutation set PMID:16552446
- DEP1: null, systematic mutation set PMID:15161972
- POP6: conditional, classical genetics, defined complete (YC) -ura | permissive (24°C) PMID:32358529
- EST3: unspecified, classical genetics PMID:8978029; null, systematic mutation set PMID:15161972; null, systematic mutation set PMID:16552446; 2 more
- NTR2: reduction of function, systematic mutation set PMID:19386622
- UPF3: null, systematic mutation set PMID:15161972; null, systematic mutation set PMID:16552446
- SUA5: null, classical genetics PMID:19369944; reduction of function, classical genetics PMID:19369944
- RAD6: null, systematic mutation set PMID:16552446; null, classical genetics, telomere length is reduced relative to wt PMID:36416860
- TOP3: null, classical genetics, small (~150 bp) but reproducible telomere shortening observed in top3 null mutants PMID:16546998
- NUP60: null, systematic mutation set PMID:15161972
- COG3: reduction of function, systematic mutation set PMID:19386622
- RPN4 (stress-regulated transcription factor RPN4): null, systematic mutation set PMID:15161972
- YPT7: null, systematic mutation set PMID:16552446
- HCH1: null, systematic mutation set PMID:15161972
- SAM35: reduction of function, systematic mutation set PMID:19386622
- YKU80: null, systematic mutation set PMID:15161972; null, systematic mutation set PMID:16552446; null, classical genetics, telomeres are about 220 bp shorter relative to wt PMID:26218225; 2 more
- HFI1: null, systematic mutation set PMID:16552446; null, systematic mutation set PMID:18411302
- BUD30: null, systematic mutation set PMID:15161972
- EST1: null, classical genetics, gradual loss of sequences essential for telomere function, leading to a progressive decrease in chro PMID:2655926; null, classical genetics PMID:8978029; null, systematic mutation set PMID:15161972; 1 more
